# NFE2 (nuclear factor, erythroid 2)

Organism: Homo sapiens
Source: ChEA3 tissue library, brain
Content: genes co-expressed with the factor in samples of this tissue

Co-expressed genes (300):
HBM KEL AHSP HBZ RHAG GATA1 GYPE SPDYC TENT5C CTC-470E21.1 GYPA SPTA1 HBG2 HBE1 OR51B4 SLC25A37 HBG1 HBA1 HBA2 BLVRB ALAS2 HBZP1 AC068831.17 UBQLN3 GYPB
RHCE TAL1 EPB42 CIMAP1A RAP2B MT1H PYY2 AC104389.2 BPGM NPL PLEK2 TPTE2P3 RP11-427E4.1 CTD-2535P7.1 TUBB1 UCP2 RPS24P12 AC073465.1 RP11-12D5.5 SLC22A4 OR52Q1P HBQ1 MYL4 RP11-578F21.6 HEMGN
GNG5B UBE2V2P3 SH2D2A TRGV4 MT1HL1 RNF152P1 APOBEC3C PRDX2 RP11-42L13.3 TREML4 RP1-85D24.2 CFL1P8 KRT38 RP11-959F10.4 RP11-373A6.1 PRODH2 ARL5AP1 OR7E5P COX6CP14 RLIMP2 RP11-420C9.1 ISCA2P1 TRIM51BP RP11-353J17.3 PLAAT5
CYLC1 ERMAP RP11-282M24.1 NXPE2P1 SLC30A10 RP11-686D22.6 HMBS MT1G FOXD4L3 TAS2R38 MROH2B GPHA2 LXN PGAM4 RASSF9 CCNHP1 PRDX2P1 EEF1A1P32 CDK2AP2P2 GHC-1077H7.2 RPL30P5 CUEDC2 RPL23AP62 GMPR KRT18P60
KBTBD8 IFNA1 AKR1B1P4 CTC-507E2.2 STYXL2 FTLP5 FAM236A KRTDAP KBTBD7 GAPDHP73 MCRIP2P1 RP1-161C16.1 JSRP1 RBM17P1 TSPAN32 FCF1P8 SP3P CEP97 RP11-809H16.3 MATN2 ST6GALNAC1 RP11-432N13.2 RHD RFESD SMPDL3B
SNX18P7 IFNA13 PARD6B FAM194C NR6A1 NECTIN3 TRAIP IL40 ZC3H11A RP11-548K12.12 FCGR1CP RP11-521C10.1 HLX DCUN1D4 NCOA4 RPSAP12 BLZF1 EIF6 ARHGEF5 DNAI7 PDCD10 TMEM87B PRPF38AP1 EVC2 TRAPPC2P10
CD36 RAB43P1 RP3-428A13.1 RPL7AP57 CCIN SMIM1 CALCR FOLR1 SHH GSTM3P1 KMT5B SERPINB13 AC008155.2 RP11-709A23.2 PRTG LDHAL6FP RPL7L1P13 SLC25A39 CCL3P1 LDHBP1 CDC37P1 GPC3 SLC25A40 RP13-52K8.1 EIF4A3P1
HNRNPCP8 LONRF3 RP11-407P2.1 S100A3 SMARCAL1 ENO1 GNG8 POGLUT3 DNM1P34 RP4-641G12.4 SFXN4 NCAPD2P1 TRIM51EP CYB561D2 BMP4 MBOAT4 RPL7P52 PRUNE1P1 NAA25 COX15 HBBP1 CAMK2D RPL9P31 CHP1 RP11-97F8.1
RP11-9G10.1 PTCRA CTD-2561J22.1 GFM1 EEF1A1P5 FDPSP6 CPOX HNRNPA1P2 SKIDA1 NRROS EDAR SPINT4 ARHGAP25 CLEC19A PTPN14 HMGB3P21 AGGF1P10 CNN2P7 CCT6P4 NF2 RPS15AP38 TSPYL6 AKR1B1P7 QNG1 KRT8P45
SAR1A TASOR DDX47 AP5M1 RP11-1166P10.6 CR1L NOL8 SLC27A2 BLOC1S5-TXNDC5 PFKFB2 C10orf95 ELMO3 DAMA-236L13.20 CA3 AC006466.5 LRRC57 CSNK1A1 PSMB1 TMEM88 RP11-548K12.13 RP11-576N17.3 ILK NBPF6 CDC42P3 KRT18P29
HTR3E UGCG RP1-172N19.1 GSTO1 LILRB3 SALL4 TIGD7 VAMP5 IQCH MTND1P15 KRT8P36 ZNF551 ACTG1P24 AC018638.1 QRSL1P1 ASPG LRRC8C ARL4A ATP6V1G3 ANKRD26P4 AP000304.12 BAG4 CHTF18 PPIEL OLIG2
RP11-85G20.2 DUX4 KLF8 MRPL33 EXOC5 SCG2 EPRS1 CHCT1 IKZF1 ACTG1P20 AC005776.1 PLS1 LGALSL MGAT4D RBBP4P1 UBE2H EIF3LP1 MT1F NBAS PAMR1 IDH3G ENTPD5 WNT11 AL078584.1 CD4
